Disease: developmental delay with sleep apnea
Species: Drosophila melanogaster
Database: Alliance of Genome Resources disease annotations
Description: An autosomal dominant intellectual developmental disorder characterized by hypotonia, global developmental delay, central and/or obstructive sleep apnea, and feeding difficulties that has material basis in heterozygous mutation in the KCNK3 gene on chromosome 2p23.
Identifier: DOID:0070717
Synonyms: DDSA
Parent terms: is a autosomal dominant intellectual developmental disorder
Evidence codes: IEA electronic annotation

Associated genes (2):
- Task7 (TWIK-related acid-sensitive K[+] channel 7): implicated via orthology, IEA based on KCNK3 (Hsa)
- Task6 (TWIK-related acid-sensitive K[+] channel 6): implicated via orthology, IEA based on KCNK3 (Hsa)
